# GLIS3 (GLIS family zinc finger 3)

Organism: Homo sapiens
Source: ChEA3 tissue library, all tissues
Content: genes co-expressed with the factor in samples of this tissue

Co-expressed genes (300):
CHST3, ADAM9, ALCAM, TIMP2, MXRA7, TEAD1, PCSK1, COL1A2, SCARB2, RAPH1, PARVA, MRC2, FNDC3B, VIM, ABCC8, PALLD, RGL1, WLS, PTN, FKBP9, INS, CD59, SLC4A4, DENND2B, UBE2H,
PTPRM, GHRL, DDR2, FAM114A1, SPARC, NRP2, TNC, RIN2, ADM, PKHD1, APP, SGMS2, DNALI1, HEG1, CREB3L2, NAV2, DST, SCGN, CFAP91, SCRN1, CALD1, PAM, KIRREL1, GNG12, PAPSS2,
DENND2A, LAMC1, ANXA4, RCN1, NCKAP1, AFF4, FSTL1, PRRX1, FIBIN, DDR1, GOLGB1, SH3BP4, COL5A1, VEGFA, COL11A1, SDK1, MAML2, MPZL1, EVC, AHCYL1, RAI14, BACE1, RRAGD, GRAMD2B, CPE,
WWTR1, COL5A2, TJP1, GAD2, CD63, PDX1, WNT5A, REEP3, ITPRIPL2, SEC24D, QKI, LAMB1, CDH2, WWC1, FXYD2, NNMT, PTPRN, FMN2, TNFRSF21, SAMD12, NECTIN3, TENM3, CDON, CLIC6, CFTR,
DOCK1, FAM167A, TMED7, SLC2A13, CA12, PTPN21, CTNNA1, ANXA5, B3GNT9, LOX, SGCB, PAX8, CDC42BPB, VGLL3, FNDC3A, ITGAV, SH3PXD2B, TANC2, SPSB1, MYLK, IAPP, PGRMC2, WNT4, KCNMA1, DEPP1,
SDC2, PXDC1, ADCYAP1, SAMD4A, DNAAF9, TPM1, PJA2, PLOD2, CIMAP3, IGFBP7, SLC1A3, BHLHE41, PDE8B, B4GALT1, HIPK2, PKD2, CLDN10, OSMR, CHST9, COL12A1, CPD, AFAP1, TBC1D24, LRP11, UACA,
RAB22A, DSTN, DDAH1, PDGFRB, MYOF, ATP2B4, SHROOM3, ARHGAP5, TSPYL1, COL6A3, RCAN1, CDH11, BBOF1, FGFR1, EXT1, HYDIN, CRIM1, DNAH7, SIPA1L2, CETN2, CALU, CAPSL, DIP2C, PDGFRA, SEC31A,
PARD3B, SGPP2, NDFIP1, CLIP2, FBN1, CUEDC1, ZBTB20, DEFB1, ERO1B, COL8A2, CKAP4, ENPP5, ZMAT3, MMP7, INS-IGF2, BTBD3, ATF3, SCG5, SPAG16, LRP1, DCLK2, AK8, TMEM47, IL6ST, MEDAG,
CDC50B, CABCOCO1, DZIP1L, SMPD1, PPP1R14C, TSPAN3, COL6A1, RABGAP1, CDH6, COL4A2, LPP, TRIO, CFAP70, BPNT2, SLC4A11, PTX3, NPAS2, TMEM132D, LRIG1, SEMG2, CFAP126, HDLBP, CTNND1, CFAP43, COL1A1,
DRC1, SYT13, SSC5D, SLC30A8, SELENON, SASH1, SIK2, GEM, IGFBP2, VGLL4, ITGB1, SORT1, TGFB2, CCN2, CASR, CXCL1, SAR1B, NF1, WASL, SEMG1, RP11-886H22.1, CLIP1, NTRK2, SRPX2, BTC,
ADAMTS2, NEO1, SGCE, NPTX2, ABI3BP, TMEM106B, DNAH6, NPAS3, ATP10D, TMEM263, TNS3, CDCP1, SYNJ2BP, PARM1, PLEKHG1, MEGF8, PLCB4, CLCF1, BMP1, BMPR2, TCEAL3, RAB3B, SLC6A3, MACF1, CCN1,
DNAH5, EDIL3, IER3, LAMB2, CAPN2, ARHGAP21, MYO1B, RSPH1, PFKFB3, ERICH5, NACC2, KAZN, SEC22B, LAMA4, AOPEP, COL4A3, C1orf198, PCDHGC3, IL20RA, ACVR1, LIMCH1, CRB2, NRCAM, FZD3, ERRFI1
